Organism: Homo sapiens
Source: Enrichr library lncHUB lncRNA Co-Expression
Set type: genes whose expression correlates most with the named gene across public RNA-seq samples
Resource: https://amp.pharm.mssm.edu/lnchub/

Genes (100):
- UQCC3 (ubiquinol-cytochrome c reductase complex assembly factor 3)
- TRPT1 (tRNA phosphotransferase 1)
- EMC9 (ER membrane protein complex subunit 9)
- BRICD5 (BRICHOS domain containing 5)
- TSSC4 (tumor suppressing subtransferable candidate 4)
- DNLZ (DNL-type zinc finger)
- SYCE1L (synaptonemal complex central element protein 1 like)
- LSMEM2 (leucine rich single-pass membrane protein 2)
- ENDOG (endonuclease G)
- SAPCD1 (suppressor APC domain containing 1)
- TFPT (TCF3 fusion partner)
- PTGES3L-AARSD1 (PTGES3L-AARSD1 readthrough)
- RAD9A (RAD9 checkpoint clamp component A)
- DALRD3 (DALR anticodon binding domain containing 3)
- ARL6IP4 (ARF like GTPase 6 interacting protein 4)
- EXD3 (exonuclease 3'-5' domain containing 3)
- MRPL54 (mitochondrial ribosomal protein L54)
- ATP5ME (ATP synthase membrane subunit e)
- NR2C2AP (nuclear receptor 2C2 associated protein)
- LRTOMT (leucine rich transmembrane and O-methyltransferase domain containing)
- ZNHIT2 (zinc finger HIT-type containing 2)
- MRPL23 (mitochondrial ribosomal protein L23)
- WASHC1 (WASH complex subunit 1)
- TZMP1 (transition zone microprotein 1)
- NAA38 (N-alpha-acetyltransferase 38, NatC auxiliary subunit)
- PNKP (polynucleotide kinase 3'-phosphatase)
- POP5 (POP5 ribonuclease P/MRP subunit)
- LAMTOR4 (late endosomal/lysosomal adaptor, MAPK and MTOR activator 4)
- B3GAT3 (beta-1,3-glucuronyltransferase 3)
- TIMM13 (translocase of inner mitochondrial membrane 13)
- SPOUT1 (SPOUT domain containing methyltransferase 1)
- CDPF1 (cysteine rich DPF motif domain containing 1)
- NDUFAF8 (NADH:ubiquinone oxidoreductase complex assembly factor 8)
- DPM3 (dolichyl-phosphate mannosyltransferase subunit 3, regulatory)
- CCDC142 (coiled-coil domain containing 142)
- TEN1-CDK3 (TEN1-CDK3 readthrough (NMD candidate))
- NSMCE1 (NSE1 component of SMC5/6 complex)
- MRPL53 (mitochondrial ribosomal protein L53)
- ANKS3 (ankyrin repeat and sterile alpha motif domain containing 3)
- RPS19BP1 (ribosomal protein S19 binding protein 1)
- MBLAC1 (metallo-beta-lactamase domain containing 1)
- ATP5F1D (ATP synthase F1 subunit delta)
- MICOS13 (mitochondrial contact site and cristae organizing system subunit 13)
- GADD45GIP1 (GADD45G interacting protein 1)
- NDUFA11 (NADH:ubiquinone oxidoreductase subunit A11)
- NDUFB10 (NADH:ubiquinone oxidoreductase subunit B10)
- FDX2 (ferredoxin 2)
- CCDC12 (coiled-coil domain containing 12)
- TSR3 (TSR3 ribosome maturation factor)
- SPRN (shadow of prion protein)
- LENG9 (leukocyte receptor cluster member 9)
- BAD (BCL2 associated agonist of cell death)
- NDUFB7 (NADH:ubiquinone oxidoreductase subunit B7)
- FMC1 (formation of mitochondrial complex V assembly factor 1)
- SNRNP35 (small nuclear ribonucleoprotein U11/U12 subunit 35)
- MYL5 (myosin light chain 5)
- OXLD1 (oxidoreductase like domain containing 1)
- CIAO3 (cytosolic iron-sulfur assembly component 3)
- TMEM256 (transmembrane protein 256)
- C11orf98 (chromosome 11 open reading frame 98)
- PMFBP1 (polyamine modulated factor 1 binding protein 1)
- PEX39 (peroxisomal biogenesis factor 39)
- PAXX (PAXX non-homologous end joining factor)
- ARL16 (ARF like GTPase 16)
- SAC3D1 (SAC3 domain containing 1)
- REX1BD (required for excision 1-B domain containing)
- PET100 (PET100 cytochrome c oxidase chaperone)
- NDUFB1 (NADH:ubiquinone oxidoreductase subunit B1)
- P2RY11 (purinergic receptor P2Y11)
- BCL7C (BAF chromatin remodeling complex subunit BCL7C)
- SURF2 (surfeit 2)
- NEIL1 (nei like DNA glycosylase 1)
- RPL36 (ribosomal protein L36)
- NDUFA13 (NADH:ubiquinone oxidoreductase subunit A13)
- MRPL28 (mitochondrial ribosomal protein L28)
- ZNF593 (zinc finger protein 593)
- SS18L2 (SS18 like 2)
- AURKAIP1 (aurora kinase A interacting protein 1)
- EDF1 (endothelial differentiation related factor 1)
- CCS (copper chaperone for superoxide dismutase)
- MRPL27 (mitochondrial ribosomal protein L27)
- ZNF688 (zinc finger protein 688)
- ENKD1 (enkurin domain containing 1)
- SCAND1 (SCAN domain containing 1)
- AARSD1 (alanyl-tRNA synthetase domain containing 1)
- CLDND2 (claudin domain containing 2)
- LENG1 (leukocyte receptor cluster member 1)
- QTRT1 (queuine tRNA-ribosyltransferase catalytic subunit 1)
- NME3 (NME/NM23 nucleoside diphosphate kinase 3)
- ELOB (elongin B)
- HEXD (hexosaminidase D)
- NDUFS6 (NADH:ubiquinone oxidoreductase subunit S6)
- MRPL52 (mitochondrial ribosomal protein L52)
- LBHD1 (LBH domain containing 1)
- RNASEH2C (ribonuclease H2 subunit C)
- MRPL41 (mitochondrial ribosomal protein L41)
- ANAPC15 (anaphase promoting complex subunit 15)
- YBEY (ybeY metalloendoribonuclease)
- DPH7 (diphthamide biosynthesis 7)
- ROMO1 (reactive oxygen species modulator 1)

Gene list: FAM135A-AS1
